Organism: Rattus norvegicus
Source: miEAA, GO Annotations indirect mature

microRNAs (1):
- rno-miR-30e-5p

microRNA set: negative regulation of adenylate cyclase-activating adrenergic receptor signaling pathway involved in heart process (GO:0140199)
